Organism: Arabidopsis thaliana
Source: miEAA, miRBase Pubmed precursor

microRNAs (2):
- ath-MIR319a
- ath-MIR319b

microRNA set: 12931144
